# regulation of retrograde protein transport, ER to cytosol

Organism: Homo sapiens
Source: Gene Ontology annotations
Aspect: biological process
Evidence codes: IC inferred by curator; NAS non-traceable author statement

Any process that modulates the frequency, rate or extent of retrograde protein transport, ER to cytosol.

Genes annotated directly (1):
- BRSK2 (BR serine/threonine kinase 2): involved in, IC PMID:23907667; NAS PMID:23907667

Further genes annotated to more specific terms (12):
- BCAP31 (B cell receptor associated protein 31)
- DERL2 (derlin 2)
- DERL3 (derlin 3)
- EDEM1 (ER degradation enhancing alpha-mannosidase like protein 1)
- EDEM2 (ER degradation enhancing alpha-mannosidase like protein 2)
- ERLEC1 (endoplasmic reticulum lectin 1)
- OS9 (OS9 endoplasmic reticulum lectin)
- SVIP (small VCP interacting protein)
- UBAC2 (UBA domain containing 2)
- UBE2G2 (ubiquitin conjugating enzyme E2 G2)
- UBE2J1 (ubiquitin conjugating enzyme E2 J1)
- YOD1 (YOD1 deubiquitinase)

Identifier: GO:1904152
Synonyms: regulation of protein dislocation from ER; regulation of protein retrotranslocation from ER; regulation of retrograde protein transport, endoplasmic reticulum to cytosol
Parent terms: is a regulation of protein transport
Regulates: regulates retrograde protein transport, ER to cytosol
Child terms with annotated genes: negative regulation of retrograde protein transport, ER to cytosol (9); positive regulation of retrograde protein transport, ER to cytosol (3)
